JAK3 (Janus kinase 3)
Homo sapiens, KEA3, GTEx.coexp library

Content: genes co-expressed with the kinase across GTEx samples

Co-expressed genes (300):
NFAM1, C5AR2, CARD9, OSCAR, TLR1, INPP5D, PIK3CD, LINC02908, NFE2, LCP1, CCR1, MSL3, C19orf38, LILRA5, NLRP12, IFNAR2, ARHGAP25, ITGAM, FYB1, MYO1F, ZDHHC18, TIPE2, EFHD2, ZNF746, S100Z,
PILRA, CYB5R4, LTB, NAIP, SNX20, FGR, HCK, PSTPIP1, SHKBP1, ITGB2, ADGRE1, CDC42SE1, CSF2RA, PADI4, RASAL3, LCP2, MFNG, RPS6KA1, ADGRE5, LST1, LYN, ICAM3, HK3, CD300LF, SYK,
ARHGDIB, PTPN6, HLA-C, HCLS1, DPEP2, GPSM3, THEMIS2, GRK6, RGS19, CSF2RB, DOK3, SIGLEC10, STK17B, LILRA2, S1PR4, SP110, TLR9, BIN2, IL17RA, LITAF, CST7, XPO6, PCED1B-AS1, SASH3, C3orf86P,
FGD3, CD300C, SIGLEC14, CD300A, RIPOR2, IGFLR1, CD33, ADAM8, ITGAX, LAT2, PRAM1, FMNL1, COTL1, NMI, CD53, CARD16, LINC02285, DEF6, SOWAHD, CEACAM3, LILRB3, AP5B1, PIK3CG, CORO1A, VASP,
GLT1D1, STXBP2, IL2RG, IL10RB, SIRPB1, GAPT, FUT7, CLEC4A, C1orf162, ARHGAP15, FPR1, PARVG, CNPY3, USF1, ZNF467, TAGAP, LINC00937, RIN3, FERMT3, RASGRP4, TBXAS1, TNFRSF10C, LINC01410, LINC00861, RAC2,
FPR2, CD37, FCGR1A, DOK1, MEFV, TBC1D10C, FFAR2, CEACAM21, PLCB2, BST1, SAP25, MCTP2, GPR141, MYD88, SIGLEC9, TMEM71, NLRC4, RINL, PEAK3, FCGR2A, MXD3, ARL11, LILRA1, PGS1, NCF1B,
PROK2, DENND1C, ADGRE2, NCF1, CFP, ARPC1B, PIK3R5, NCF4, VAV1, USB1, FAM157A, RGS18, CCR2, ARHGAP30, PSTPIP2, PYGL, DDX60L, GMIP, DYSF, ADGRG3, GIMAP2, JAML, SLC22A4, CR1, SELL,
C16orf54, FCGR1BP, ALOX5AP, VIM-AS1, CYBC1, SIRPB2, RNF149, KCNE1, WAS, CYBA, TLR6, IFITM2, RHOG, LILRB2, HCG27, SLC9A8, FRAT2, GCA, RGL4, AQP9, HBB, TREML3P, FCER1G, NCR1, PTAFR,
PLXNC1, CKLF, GRAP2, IGSF6, MIR3667HG, TNFSF8, APOBEC3A, HBA2, H3-3A, SECTM1, STK10, ALOX5, TRAF3IP3, CARD8-AS1, QTGAL, IL27RA, GPR132, EVI2B, HRH2, AGTRAP, CYBB, SPI1, CGAS, TASL, PELATON,
UNC13D, SIPA1, CASP8, LPAR2, PHF21A, CSF3R, TYROBP, MOB3A, ARHGAP9, LRRC25, IKZF1, CEACAM4, CYRIB, ARRB2, ST20, SLC12A9, NPL, TRIM25, TLR2, ALPL, AOAH, ATG16L2, CRLF3, PSMB8-AS1, APBB1IP,
LY96, ST8SIA4, SLA, SELPLG, UNC93B1, LIMD2, DHRS13, ARAP1, CYTH4, LAPTM5, CD1D, IL12RB1, ACAP1, TLR8, LILRA6, VSIR, ARHGAP4, RNF166, SAMSN1, SIGLEC5, SCML4, IMPDH1, RARA-AS1, PLBD1, CASP1,
RNASET2, TRIM21, GPR65, CCND3, IL18RAP, TREML2, P2RY13, SMAP2, LINC00528, PTPRC, ARHGAP45, MILR1, TNFSF13B, HLA-B, ITGB2-AS1, NCF1C, NCF2, AIF1, GMFG, PPM1M, SIGLEC7, SHISAL2A, FES, CXCR1, APOBR
